Organism: Mus musculus
Source: Enrichr library Allen Brain Atlas
Set type: genes expressed above or below the brain average in a brain structure
Resource: http://www.brain-map.org/

Up-regulated or higher (301):
Abca9, Abhd12b, Acaa2, Acadsb, Ace, Actl9, Adamts19, Adarb2, Adcy10, Adgrv1, AIM1, Amn, Ankmy1, Ankrd22, Ap1s3, Aqp1, Arhgap24, Arhgap6, Arhgef26, Aspa, Atad5, Bach2, Batf3, Bmper, C11ORF94,
C1ORF192, C2ORF40, C6ORF15, C6ORF201, Cabyr, Calml4, Camk1d, Casq1, Ccdc60, Ccdc7a, Cd200r1, Cd82, Cd9, Cdc42ep2, Cdh23, Cecr2, Cel, Cetn1, Cfap251, Cftr, Chrm5, Chrnb3, Cldnd2, Clic4, Col22a1,
Cpa3, Creb5, Crebzf, Crls1, Csrp1, Ctps1, Ctrc, Cyp11a1, DAZ2, Ddah1, Ddc, Dpt, Drd2, Dsg4, Dytn, Efcab5, Efcab9, Ehf, Eml3, En1, Epo, Ergic2, Ero1b, Esrrg, Extl3,
Ezr, F2r, F5, Fah, Far2, Fem1c, Fgd5, Fgf3, Fhdc1, Fign, Fkbp10, Foxr1, Fpr2, Frmd8, Frmpd2, Gad2, Galnt5, Galnt6, Gbe1, Rgs16, Gjc1, Glrx2, Gpx1, Gsn, Gss,
Gucy2c, Gzma, Has2, Hcrt, Hsf5, Htra4, Hydin, Iah1, Icam4, Igf2, Igfals, Il17re, Il27ra, Il9r, Inpp4b, Iqck, Irag1, Irf6, Isl1, Isl2, Itga1, Itgae, Jag1, Kcnh6, Kcnj13,
Kcns3, KIAA1804, Klhl1, Kprp, Krt16, Krt18, Krt27, Krt31, Lamp2, Lancl3, Lcn8, Lef1, Lix1, LOC101929327, Lrrc23, Lrrc36, Lrrc38, Lrrc3b, Lrrtm1, Lrtm2, Ly96, Lyzl4, Magel2, Magohb, Mcat,
Megf11, Mfrp, Mindy3, Mobp, Nid2, Nox4, Npy2r, Nr2f1, Ntn1, Ntsr1, Nup155, Nup37, Oas2, Odad4, Olig1, Omd, Opalin, Or10v1, Or1j1, Or4k1, Or51b6, Or51f2, Or51i1, Or5a1, Or6a2,
OR7C2, Osr2, Otp, Oxnad1, Oxt, P2rx1, Pax6, Pbxip1, Pcdha1, Pcdhb3, Pde7b, Pgm5, Pheta2, Pitx2, Pkhd1l1, Pkp2, Pla2r1, Plb1, Plch1, Plec, Plekha7, Plekhb1, Plekhg1, Pmch, Pnliprp2,
Pou4f3, Ppard, Prkcd, Prlr, Prrt4, Pstpip2, Ptgds, Ptpn7, Qrfpr, Rab31, Rab37, Rabgap1l, Ramp3, Rasgrp4, Rasl11a, Raver2, Rdh5, Ret, Retreg1, Rgr, Rilp, Rora, Rorb, Rrs1, Samd5,
Sap30bp, Scin, Scube2, Sebox, Sema4d, Sema6a, Serpina7, Sh3bp5, Sh3d19, Shd, Shisal1, Slc12a2, Slc13a3, Slc16a8, Slc18a2, Slc22a15, Slc23a1, Slc44a1, Slc45a1, Slc6a3, Slitrk6, Smad6, Socs6, Sostdc1, Sox10,
Spag16, Spata4, Stard9, Stk24, Surf6, Syce1, Sycp1, Syt6, Syt9, Tab2, Tagap, Tbc1d22a, Tcf7l2, Tcn2, Tdrd3, Terb1, Tfap2e, Th, Themis, Tiprl, Tmbim6, TMEM110-MUSTN1, Tmprss3, Tnnt1, TP63,
Tpd52l1, Tprg1, Trim42, Trit1, Trpv4, Tspan2, Tspan33, Ttr, Ubash3b, Ucn3, UGT1A4, Vangl1, Vash2, Vegfc, Vsig8, Vwde, Wdr5, Wdr86, Wfdc2, Wfdc5, Wnt3a, Wrn, Ydjc, Zfhx3, Zswim1,
Zswim5

Down-regulated or lower (300):
Fut4, Scap, Zfp516, E2f4, Alg14, Rxfp2, C19ORF44, Rpap1, Col27a1, Map2k7, Ccdc15, Ints12, Tm2d2, Kdm6a, Suox, Gcnt2, Specc1l, Tbl1x, Zfp771, Tbx3, Glt1d1, Slc9a9, Adnp, Lemd3, Dpp3,
Zfp652, Zfp628, Emx1, AMELY, Ralgapa2, Bak1, Tarbp2, Scn10a, Pnma5, Cldn9, Bivm, Sprr1a, Socs3, Sftpc, Mbd2, C2ORF42, Ubqln2, Marchf4, Cd80, Bag4, Hipk3, Tmed1, Pcdhb5, Ube2d1, Ros1,
Tpbg, Dnaaf5, Ccdc83, Clec11a, Cspp1, Tsc22d1, Satb2, Tesk1, Rprd1b, Ubash3a, Tlx2, B3gnt7, Boc, Gatad1, Chsy3, Susd2, Mcm7, Ndst3, Map4k5, Yars2, Cxcr2, Erf, Pak4, Dnase1l1, Snrpd3,
Pitpnm3, Scgn, Prg3, Tmem39a, Ss18, Ap1ar, Itfg2, E2f5, Tor2a, Oprd1, Cdx2, Fastkd5, Slc12a3, Susd4, Cyp7a1, Tmem40, Cd274, Prpf18, Cimip2b, Rnf186, Ccdc66, Prdm10, Lat2, Polh, Mcph1,
Hand1, Sowahb, Utp3, Greb1l, Cngb3, Bmal1, Vezf1, Ccl17, Ube2d3, Elf3, Btaf1, Mybpc1, Sh2d1b1, Dkk4, Hunk, Hoxc13, Galnt4, Adam33, ATP5J2-PTCD1, Pgap3, Dach1, Dusp4, Thap1, Ccdc97, Rbbp5,
Bin3, Cog5, Saxo1, Adck5, Gpr75, Setd4, Msl2, Slc12a6, Psmf1, Chek1, Golga7b, Khsrp, Usp53, Lrrc4b, Myc, Sit1, Tcof1, C3ORF58, Tmem44, Rnf19b, Trim10, Dcun1d4, Hebp2, Bcl11a, Glcci1,
Brca2, Trim36, Rcor2, Dnttip2, Penk, Wdr46, KIAA0101, Psen1, Fundc1, Spaca3, Dusp9, Smarca4, Tbc1d30, Ptprh, Aqp2, Atl2, Oxa1l, Tex2, Dcaf8, Lyst, Gata3, Nudt16, Mindy4, Med1, Hoxb2,
Ssbp3, Kdm5c, Kcnh7, Ptk7, Trmt112, Stk40, F2rl2, Usp21, Igf1, Pex11b, Slc5a1, Trim28, Prdm2, Sox5, Prkx, Metap1, Mtus2, Gmpr, Pycr1, Gadd45b, Pak6, Myl4, Cdkn1a, Rtn4ip1, Bcl10,
Ccl11, Lamtor3, Sfrp1, C10ORF71, Nfam1, Bcl2a1a, Iho1, Myb, Patl1, Hax1, Pole4, Rpp30, Nup153, Tada2b, Zbtb24, Padi4, Rhbdl3, AKR1C3, Slc18a3, Rxylt1, Garin5a, Sfrp4, Syn3, Mrps6, Foxf2,
Adra1a, Hlf, Cic, Ca5b, Junb, Kcng1, Scn9a, Tfap2b, Pde3b, Nr2f6, Bmp3, Zfp598, Sh3pxd2a, Hoxc6, Khdrbs2, Pmepa1, Cd72, Gucy2d, Hmbs, Lgr5, Wnt2b, Slc25a14, Clec1a, Folr2, Tulp3,
Il21r, Tyw3, Rock1, Gimap4, Ophn1, Rbm15, Dao, Mbd4, Gpx5, Evx1, Polq, Emilin3, Cnot4, Art5, C17ORF96, Rfx1, Rcan1, Apobr, Asb5, Spmap2, Trim24, Thap2, S100a10, KIAA1462, Helt,
Fcho2, Meox1, Ints7, Irgc, Bsdc1, Pygm, Tnrc18, Ppm1g, Pacsin3, Krt75, Tacr2, Gabpa, Vdr, Med18, Itga2b, Slc61a1, C17ORF75, Tubgcp4, Psmd12, Ccdc28b, Slc5a7, Dip2c, Rpa2, Sgo2a, Utrn

Gene list: prosomere 3
